Disease: Non-small cell lung cancer stage I
Species: Homo sapiens
Database: DisGeNET, all sources
UMLS: C0278504
Class: Neoplastic Process

Score below 0.1, mostly text-mined (115):
TP53, CEACAM5, EGFR, SMUG1, CDKN2A, EZH2, FHIT, CD274, CEACAM3, CEACAM7, ERBB2, PSG2, PTEN, VEGFA, MTA1, H3P10, APC, BCL2, BRCA1, CASP3, CD44, CDH13, CTNNB1, DAP, DCX,
DLX4, EFNA1, EPHA2, EIF5A, ERCC1, ESR1, FGFR1, FGG, FOXF2, FOXC2, GAPDH, HDAC1, HIF1A, FOXA2, HOXA5, HOXC9, IGFBP3, ITGA2B, KCNJ3, MDM2, MMP2, MMP9, MMP12, MT1G, MVD,
NEU1, NFE2L2, NME1, NTS, NTSR1, PRDX1, ABCB1, PLG, PRRX1, PTK2, PTPN6, RARB, KDM5A, ROS1, RRM1, S100A2, S100A6, S100A13, CXCL12, SFTPC, SLC1A5, SPP1, TERT, TGFA, TLR3,
TYMS, H4C9, H4C1, H4C4, H4C6, H4C12, H4C11, H4C3, H4C8, H4C2, H4C5, H4C13, H4C14, NR0B2, NEURL1, DCLK1, IKBKE, CKAP4, RASSF1, ITGA11, HPGDS, PYCARD, TBK1, EIF5A2, ACKR3,
PCDH10, GAS5, H4C16, SLCO6A1, LYPD5, GSTK1, MALAT1, MIR17, MIR210, MIR221, MIR29C, MIR429, H4C15, MIR499A, SNORA80E
